enlarged brain ventricles
Mus musculus, Mouse Genome Informatics, Mammalian Phenotype annotations of single-gene genotypes

increased size of one or more of the four communicating cavities within the brain that are continuous with the central canal of the spinal cord

Identifier: MP:0011380
Synonyms: brain ventriculomegaly; enlarged cerebral vesicles; increased brain ventricle size; ventriculomegaly of the brain
Parent terms: is a abnormal brain ventricle size
Child terms with annotated genes: enlarged fourth ventricle (8); enlarged lateral ventricles (84); enlarged third ventricle (27)

Genes whose perturbation gives this phenotype (70):
- Aga (aspartylglucosaminidase): Aga<tm1Pltn>/Aga<tm1Pltn> PMID:9425233
- Ak9 (adenylate kinase 9): Ak9<em1Mdj>/Ak9<em1Mdj> PMID:38100419; Ak9<em1Mdj>/Ak9<+> PMID:38100419
- Anp32b (acidic nuclear phosphoprotein 32 family member B): Anp32b<tm1Mak>/Anp32b<tm1Mak> PMID:21636789
- Atf2 (activating transcription factor 2): Atf2<tm1Glm>/Atf2<tm1Glm> PMID:8538792
- Atp6ap1 (ATPase, H+ transporting, lysosomal accessory protein 1): Atp6ap1<tm1Mhzh>/Atp6ap1<tm1Mhzh> PMID:22087256
- B9d2 (B9 protein domain 2): B9d2<tm1a(EUCOMM)Wtsi>/B9d2<tm1a(EUCOMM)Wtsi>
- Basp1 (brain abundant, membrane attached signal protein 1): Basp1<tm1Crni>/Basp1<tm1Crni> PMID:10871284
- Brd2 (bromodomain containing 2): Brd2<em1(IMPC)Wtsi>/Brd2<em1(IMPC)Wtsi>
- Ccdc39 (coiled-coil domain containing 39): Ccdc39<prh>/Ccdc39<prh> PMID:29317443; Ccdc39<prh>/Ccdc39<tm1a(KOMP)Wtsi> PMID:29317443
- Ccno (cyclin O): Ccno<tm1b(EUCOMM)Wtsi>/Ccno<tm1b(EUCOMM)Wtsi> PMID:25712475
- Cdk5rap2 (CDK5 regulatory subunit associated protein 2): Cdk5rap2<an>/Cdk5rap2<an> PMID:20460369
- Cep55 (centrosomal protein 55): Cep55<em1.1Hyli>/Cep55<em1.1Hyli> PMID:33475699
- Cfap206 (cilia and flagella associated protein 206): Cfap206<tm1.2Gos>/Cfap206<tm1.2Gos> PMID:32376681
- Cfap70 (cilia and flagella associated protein 70): Cfap70<em1Chnsr>/Cfap70<em1Chnsr> PMID:37352829
- Chn1 (chimerin 1): Chn1<tm1.1Abet>/Chn1<tm1.1Abet> PMID:17785182; Chn1<tm2Abet>/Chn1<tm2Abet> PMID:17785182
- Clxn (calaxin): Clxn<tm1.1Osb>/Clxn<tm1.1Osb> PMID:31240264
- Col18a1 (collagen, type XVIII, alpha 1): Col18a1<tm1Hms>/Col18a1<tm1Hms> PMID:15254016
- Col4a1 (collagen, type IV, alpha 1): Col4a1<deltaex40>/Col4a1<+> PMID:21625620
- Dennd1a (DENN domain containing 1A): Dennd1a<em1Jgfu>/Dennd1a<em1Jgfu> PMID:30884041
- Dnaaf2 (dynein, axonemal assembly factor 2): Dnaaf2<tm1.1Mkis>/Dnaaf2<tm1.1Mkis> PMID:23525783
- Dnaaf5 (dynein, axonemal assembly factor 5): Dnaaf5<em1Slb>/Dnaaf5<em1Slb> PMID:37104040
- Dscam (DS cell adhesion molecule): Dscam<3J>/Dscam<3J> PMID:23300735
- Efhc1 (EF-hand domain (C-terminal) containing 1): Efhc1<tm1Kzy>/Efhc1<tm1Kzy> PMID:19147686
- Eml1 (echinoderm microtubule associated protein like 1): Eml1<heco>/Eml1<heco> PMID:18562329
- Fgfrl1 (fibroblast growth factor receptor-like 1): Fgfrl1<tm1.1Ptew>/Fgfrl1<tm1.1Ptew> PMID:19383940
- Flvcr2 (feline leukemia virus subgroup C cellular receptor 2): Flvcr2<tm1.2Tda>/Flvcr2<tm1.2Tda> PMID:32369453
- Gldc (glycine decarboxylase): Gldc<Gt(EUCG0001d02)Hmgu>/Gldc<Gt(EUCG0001d02)Hmgu> PMID:25736695
- Hfe (homeostatic iron regulator): Hfe<tm2Sly>/Hfe<tm2Sly> PMID:24439478
- Hoatz (HOATZ cilia and flagella associated protein): Hoatz<em1Seta>/Hoatz<em1Seta> PMID:32248064
- Hydin (HYDIN, axonemal central pair apparatus protein): Hydin<hy3-Tg(Bdnf)459Ove>/Hydin<hy3-Tg(Bdnf)459Ove> PMID:12461648
- Ift172 (intraflagellar transport 172): Ift172<avc1>/Ift172<avc1> PMID:21653639
- Itgb8 (integrin beta 8): Itgb8<tm1Lfr>/Itgb8<tm1Lfr> PMID:18343643
- Kidins220 (kinase D-interacting substrate 220): Kidins220<tm1.2Fces>/Kidins220<tm1.2Fces> PMID:22048155
- Kif2a (kinesin family member 2A): Kif2a<tm1Noh>/Kif2a<tm1Noh> PMID:12887924
- L1cam (L1 cell adhesion molecule): L1cam<tm1Mtei>/Y PMID:11164829; L1cam<tm1Mtei>/Y PMID:9354804
- Lpo (lactoperoxidase): Lpo<em1Zlu>/Lpo<em1Zlu> PMID:34127712
- Luzp1 (leucine zipper protein 1): Luzp1<tm1Acch>/Luzp1<tm1Acch> PMID:18801334
- Lztfl1 (leucine zipper transcription factor-like 1): Lztfl1<tm1e(KOMP)Wtsi>/Lztfl1<tm1e(KOMP)Wtsi> PMID:26216965
- Mapk8ip3 (mitogen-activated protein kinase 8 interacting protein 3): Mapk8ip3<tm1Plhn>/Mapk8ip3<tm1Plhn> PMID:15572149
- Marcksl1 (MARCKS-like 1): Marcksl1<tm1Stl>/Marcksl1<tm1Stl> PMID:8700893
- Morc2a (microrchidia 2A): Morc2a<em1(IMPC)Wtsi>/Morc2a<em1(IMPC)Wtsi>
- Nfib (nuclear factor I/B): Nfib<tm1Rmg>/Nfib<tm1Rmg> PMID:15632069
- Nr2e1 (nuclear receptor subfamily 2, group E, member 1): Nr2e1<frc>/Nr2e1<frc> PMID:11997145
- Otc (ornithine transcarbamylase): Otc<spf>/Y PMID:9630607
- p23-ST1: p23-ST1/p23-ST1 PMID:19924295
- Pafah1b1 (platelet-activating factor acetylhydrolase, isoform 1b, subunit 1): Pafah1b1<tm2.2Awb>/Pafah1b1<+> PMID:9697693; Pafah1b1<tm1Awb>/Pafah1b1<+> PMID:9697693
- Patz1 (POZ (BTB) and AT hook containing zinc finger 1): Patz1<tm1Pchi>/Patz1<tm1Pchi> PMID:22886576
- Pcnt (pericentrin (kendrin)): Pcnt<Gt(RRU388)Byg>/Pcnt<Gt(RRU388)Byg> PMID:25220058
- Plxnb2 (plexin B2): Plxnb2<tm1Rkun>/Plxnb2<tm1Rkun> PMID:17554007
- Prnp (prion protein): Prnp<tm2Lnq>/Prnp<tm2Lnq> PMID:19709627
- Pros1 (protein S (alpha)): Pros1<tm1.2Grl>/Pros1<tm1.2Grl> PMID:19729839
- Ptpn20 (protein tyrosine phosphatase, non-receptor type 20): Ptpn20<em1Mmsk>/Ptpn20<em1Mmsk> PMID:35658898
- Rala (Ras like proto-oncogene A): Rala<tm1a(EUCOMM)Wtsi>/Rala<tm1a(EUCOMM)Wtsi>
- Rps6ka5 (ribosomal protein S6 kinase A5): Rps6ka5<tm1Jsca>/Rps6ka5<tm1Jsca> PMID:21493629
- Rps7 (ribosomal protein S7): Rps7<Mtu>/Rps7<+> PMID:23382688; Rps7<Zma>/Rps7<+> PMID:23382688
- Rsph9 (radial spoke head 9 homolog (Chlamydomonas)): Rsph9<em1Jwji>/Rsph9<em1Jwji> PMID:32709945
- Scn8a (sodium channel, voltage-gated, type VIII, alpha): Scn8a<5J>/Scn8a<5J>
- Smarcb1 (SWI/SNF related BAF chromatin remodeling complex subunit B1): Smarcb1<em1Koke>/Smarcb1<em1Koke> PMID:37219662
- Spag17 (sperm associated antigen 17): Spag17<tm1d(KOMP)Wtsi>/Spag17<tm1d(KOMP)Wtsi> PMID:23418344
- Srgap3 (SLIT-ROBO Rho GTPase activating protein 3): Srgap3<tm1.1Zi>/Srgap3<tm1.1Zi> PMID:22820399
- Strada (STE20-related kinase adaptor alpha): Strada<em1Pbcr>/Strada<em1Pbcr> PMID:32457579
- Thap1 (THAP domain containing, apoptosis associated protein 1): Thap1<tm1.2Meeh>/Thap1<tm1.2Meeh> PMID:26376866; Thap1<tm1.1Meeh>/Thap1<tm1.2Meeh> PMID:26376866
- Tmco1 (transmembrane and coiled-coil domains 1): Tmco1<em1Smoc>/Tmco1<em1Smoc> PMID:27212239
- Trim71 (tripartite motif-containing 71): Trim71<em1Ktka>/Trim71<+> PMID:35379995
- Trp53bp2 (transformation related protein 53 binding protein 2): Trp53bp2<tm1Xlu>/Trp53bp2<tm1Xlu> PMID:27447114
- Tubb2b (tubulin, beta 2B class IIB): Tubb2b<brdp>/Tubb2b<brdp> PMID:23727838
- Ube3b (ubiquitin protein ligase E3B): Ube3b<tm1a(EUCOMM)Hmgu>/Ube3b<tm1a(EUCOMM)Hmgu> PMID:30808755
- Ulk4 (unc-51-like kinase 4): Ulk4<tm1a(KOMP)Wtsi>/Ulk4<tm1a(KOMP)Wtsi> PMID:27445138
- Vac14 (Vac14 homolog (S. cerevisiae)): Vac14<ingls>/Vac14<ingls> PMID:19037259; Vac14<Gt(RRP155)Byg>/Vac14<ingls> PMID:19037259
- Wdr11 (WD repeat domain 11): Wdr11<Gt(Ayu21-KBW205)Imeg>/Wdr11<Gt(Ayu21-KBW205)Imeg> PMID:29263200

Further genes annotated to more specific terms (84):
- Rb1 (RB transcriptional corepressor 1)
- Npas3 (neuronal PAS domain protein 3)
- Ncald (neurocalcin delta)
- Zic2 (zinc finger protein of the cerebellum 2)
- Jhy (junctional cadherin complex regulator)
- Nfix (nuclear factor I/X)
- Mkks (McKusick-Kaufman syndrome)
- Rnd3 (Rho family GTPase 3)
- Bbs1 (Bardet-Biedl syndrome 1)
- Ptpn9 (protein tyrosine phosphatase, non-receptor type 9)
- Lrrc4b (leucine rich repeat containing 4B)
- Aff3 (AF4/FMR2 family, member 3)
- Nosip (nitric oxide synthase interacting protein)
- Adgra2 (adhesion G protein-coupled receptor A2)
- Cdon (cell adhesion associated, oncogene regulated)
- Arx (aristaless related homeobox)
- Bbs2 (Bardet-Biedl syndrome 2)
- Kdm4b (lysine (K)-specific demethylase 4B)
- Thap11 (THAP domain containing 11)
- Wdfy3 (WD repeat and FYVE domain containing 3)
- Htt (huntingtin)
- Aspa (aspartoacylase)
- Bbs7 (Bardet-Biedl syndrome 7)
- Chd7 (chromodomain helicase DNA binding protein 7)
- Fgfr2 (fibroblast growth factor receptor 2)
- Atp1b2 (ATPase, Na+/K+ transporting, beta 2 polypeptide)
- Bbs5 (Bardet-Biedl syndrome 5)
- Sdccag8 (serologically defined colon cancer antigen 8)
- Katnip (katanin interacting protein)
- Phgdh (3-phosphoglycerate dehydrogenase)
- Arfgef1 (ARF guanine nucleotide exchange factor 1)
- B4galt2 (UDP-Gal:betaGlcNAc beta 1,4- galactosyltransferase, polypeptide 2)
- Ank2 (ankyrin 2, brain)
- Sh3pxd2a (SH3 and PX domains 2A)
- Slc17a6 (solute carrier family 17 (sodium-dependent inorganic phosphate cotransporter), member 6)
- Pdcd6ip (programmed cell death 6 interacting protein)
- Tuba1a (tubulin, alpha 1A)
- Efcab3 (EF-hand calcium binding domain 3)
- Aspm (abnormal spindle microtubule assembly)
- Arid1b (AT-rich interaction domain 1B)
- Zc3h14 (zinc finger CCCH type containing 14)
- Vangl2 (VANGL planar cell polarity 2)
- Odad3 (outer dynein arm docking complex subunit 3)
- Bloc1s2 (biogenesis of lysosomal organelles complex-1, subunit 2)
- Fzd3 (frizzled class receptor 3)
- Ak7 (adenylate kinase 7)
- Hsf2 (heat shock factor 2)
- Tsku (tsukushi, small leucine rich proteoglycan)
- Dnah5 (dynein, axonemal, heavy chain 5)
- Asns (asparagine synthetase)
- Map1b (microtubule-associated protein 1B)
- Clcn3 (chloride channel, voltage-sensitive 3)
- Cables1 (CDK5 and Abl enzyme substrate 1)
- Cd247 (CD247 antigen)
- Prickle1 (prickle planar cell polarity protein 1)
- Sox2 (SRY (sex determining region Y)-box 2)
- Chl1 (cell adhesion molecule L1-like)
- Zfp423 (zinc finger protein 423)
- Eif4h (eukaryotic translation initiation factor 4H)
- Ppm1l (protein phosphatase 1 (formerly 2C)-like)
- Usp18 (ubiquitin specific peptidase 18)
- Tead1 (TEA domain family member 1)
- Trip6 (thyroid hormone receptor interactor 6)
- Ap4e1 (adaptor-related protein complex AP-4, epsilon 1)
- Pde11a (phosphodiesterase 11A)
- Wasf1 (WASP family, member 1)
- Ssr2 (signal sequence receptor, beta)
- Fes (Fes proto-oncogene, tyrosine kinase)
- Lbr (lamin B receptor)
- Hsd17b2 (hydroxysteroid (17-beta) dehydrogenase 2)
- Fscn1 (fascin actin-bundling protein 1)
- Csf1r (colony stimulating factor 1 receptor)
- Cacna1c (calcium channel, voltage-dependent, L type, alpha 1C subunit)
- Slc25a12 (solute carrier family 25 (mitochondrial carrier, Aralar), member 12)
- Mks1 (MKS transition zone complex subunit 1)
- Bicd2 (BICD cargo adaptor 2)
- Arnt2 (aryl hydrocarbon receptor nuclear translocator 2)
- Atxn1l (ataxin 1-like)
- Bbs4 (Bardet-Biedl syndrome 4)
- Drc2 (dynein regulatory complex subunit 2)
- Nrdc (nardilysin convertase)
- Myo9a (myosin IXa)
- Arl2bp (ADP-ribosylation factor-like 2 binding protein)
- Immt (inner membrane protein, mitochondrial)
